Organism: Mus musculus
Source: miEAA, miRWalk GO mature

microRNAs (10):
mmu-miR-124-3p, mmu-miR-9-5p, mmu-miR-206-3p, mmu-miR-136-5p, mmu-miR-223-3p, mmu-miR-24-3p, mmu-miR-19b-3p, mmu-miR-362-5p, mmu-miR-301b-3p, mmu-miR-15a-5p

microRNA set: GO0019835 cytolysis
